# orofacial cleft 5

Organism: Homo sapiens
Source: Alliance of Genome Resources disease annotations
Evidence codes: IAGP association of genotype and phenotype

An orofacial cleft that has material basis in mutation in the MSX1 gene on chromosome 4p16.

Associated genes (1):
- MSX1 (msh homeobox 1): implicated, IAGP

Identifier: DOID:0080399
Synonyms: nonsyndromic cleft lip with or without cleft palate 5; OFC5
Parent terms: is a orofacial cleft
